microRNA set: AUCUAGU
Species: Mus musculus
Database: miEAA, miRBase Seed family mature

microRNAs (1):
- mmu-miR-878-5p
